Curated Gene Ontology annotations of one organism
Evidence codes: ISS sequence or structural similarity

host cell cytoplasm (cellular component, GO:0030430)
- VP1 (Minor capsid protein VP1): located in, ISS

host cell nucleus (cellular component, GO:0042025)
- NP1 (Non-structural protein NP-1): located in, ISS
- NS1 (Initiator protein NS1): located in, ISS
- VP1: located in, ISS

A2-type glycerophospholipase activity (molecular function, GO:0004623)
- VP1: enables, ISS

ATP hydrolysis activity (molecular function, GO:0016887)
- NS1: enables, ISS

Organism: Human bocavirus 4 NI
